Organism: Homo sapiens
Source: miEAA, GO Annotations indirect mature

microRNAs (493):
hsa-miR-625-5p, hsa-let-7f-2-3p, hsa-miR-455-3p, hsa-miR-30a-5p, hsa-miR-2681-5p, hsa-miR-513a-5p, hsa-miR-548at-5p, hsa-miR-221-3p, hsa-miR-6799-3p, hsa-miR-19b-1-5p, hsa-miR-6867-5p, hsa-let-7a-3p, hsa-miR-6504-3p, hsa-miR-484, hsa-miR-452-5p, hsa-miR-34a-5p, hsa-miR-8080, hsa-miR-6893-3p, hsa-miR-6785-5p, hsa-miR-31-5p, hsa-miR-6744-3p, hsa-miR-329-3p, hsa-miR-410-3p, hsa-miR-19a-5p, hsa-miR-3127-3p,
hsa-miR-8066, hsa-miR-23b-3p, hsa-miR-4768-5p, hsa-let-7g-5p, hsa-miR-29c-3p, hsa-miR-1-3p, hsa-miR-18b-5p, hsa-miR-3529-3p, hsa-miR-146a-5p, hsa-miR-338-3p, hsa-miR-181b-5p, hsa-miR-7107-5p, hsa-miR-3194-5p, hsa-miR-4799-5p, hsa-miR-323b-3p, hsa-miR-3183, hsa-miR-190a-3p, hsa-miR-3972, hsa-miR-3155b, hsa-miR-325, hsa-miR-6779-3p, hsa-miR-497-5p, hsa-miR-455-5p, hsa-miR-29b-3p, hsa-miR-942-5p,
hsa-miR-561-3p, hsa-miR-6796-3p, hsa-miR-377-3p, hsa-miR-7111-3p, hsa-miR-93-5p, hsa-miR-548x-5p, hsa-miR-6505-3p, hsa-miR-6516-5p, hsa-miR-224-5p, hsa-miR-8084, hsa-miR-212-3p, hsa-miR-10b-5p, hsa-miR-6838-5p, hsa-miR-24-3p, hsa-miR-362-3p, hsa-miR-548g-3p, hsa-miR-149-5p, hsa-miR-3619-5p, hsa-miR-1470, hsa-miR-1238-3p, hsa-miR-6852-3p, hsa-miR-519a-3p, hsa-miR-4530, hsa-miR-3661, hsa-miR-6892-3p,
hsa-miR-369-3p, hsa-miR-15b-5p, hsa-miR-7160-3p, hsa-miR-30d-5p, hsa-miR-335-3p, hsa-miR-6881-3p, hsa-miR-503-3p, hsa-miR-155-5p, hsa-miR-503-5p, hsa-miR-3666, hsa-miR-4524a-5p, hsa-miR-199a-5p, hsa-miR-5680, hsa-miR-99a-5p, hsa-miR-338-5p, hsa-miR-373-5p, hsa-miR-6820-3p, hsa-miR-548f-5p, hsa-miR-6848-5p, hsa-miR-6510-5p, hsa-miR-545-3p, hsa-miR-4311, hsa-miR-6756-3p, hsa-miR-188-5p, hsa-let-7b-3p,
hsa-miR-548aw, hsa-miR-3678-3p, hsa-miR-6769b-3p, hsa-miR-3155a, hsa-miR-142-5p, hsa-miR-571, hsa-miR-3121-3p, hsa-let-7f-1-3p, hsa-miR-6751-5p, hsa-miR-375-3p, hsa-miR-19b-3p, hsa-miR-25-5p, hsa-miR-1271-3p, hsa-miR-376a-3p, hsa-miR-486-3p, hsa-miR-18a-3p, hsa-miR-6806-5p, hsa-miR-7109-5p, hsa-miR-150-5p, hsa-miR-376b-3p, hsa-miR-511-5p, hsa-miR-744-5p, hsa-miR-578, hsa-miR-6755-3p, hsa-miR-6715b-3p,
hsa-miR-204-5p, hsa-miR-4728-5p, hsa-miR-7111-5p, hsa-miR-222-3p, hsa-miR-371b-5p, hsa-miR-6727-3p, hsa-miR-182-5p, hsa-miR-490-5p, hsa-miR-192-3p, hsa-miR-548ba, hsa-miR-7108-3p, hsa-miR-633, hsa-miR-27b-3p, hsa-miR-6749-3p, hsa-miR-510-3p, hsa-miR-4477a, hsa-miR-106b-5p, hsa-miR-1245a, hsa-miR-619-5p, hsa-miR-302a-5p, hsa-miR-5582-3p, hsa-miR-6833-3p, hsa-miR-26a-5p, hsa-miR-4502, hsa-miR-4763-5p,
hsa-miR-4656, hsa-miR-143-3p, hsa-miR-493-5p, hsa-miR-186-5p, hsa-miR-6816-3p, hsa-miR-664a-3p, hsa-miR-301b-3p, hsa-miR-5586-5p, hsa-miR-583, hsa-miR-6894-3p, hsa-miR-4290, hsa-miR-361-5p, hsa-miR-3173-5p, hsa-miR-8083, hsa-miR-193b-3p, hsa-miR-7843-5p, hsa-miR-301a-3p, hsa-miR-6845-3p, hsa-miR-3124-3p, hsa-miR-603, hsa-miR-31-3p, hsa-miR-599, hsa-miR-4757-5p, hsa-miR-367-3p, hsa-miR-4469,
hsa-miR-216a-5p, hsa-miR-374a-3p, hsa-miR-425-5p, hsa-miR-6873-5p, hsa-miR-449a, hsa-miR-4720-3p, hsa-miR-3194-3p, hsa-miR-760, hsa-miR-4438, hsa-miR-548az-5p, hsa-miR-205-5p, hsa-miR-181a-5p, hsa-miR-8076, hsa-miR-6501-5p, hsa-miR-3162-3p, hsa-miR-629-5p, hsa-miR-1276, hsa-miR-4436b-3p, hsa-miR-499b-5p, hsa-miR-18a-5p, hsa-miR-2276-5p, hsa-miR-1234-3p, hsa-miR-4480, hsa-miR-4639-3p, hsa-miR-3118,
hsa-miR-1244, hsa-miR-4528, hsa-miR-5010-5p, hsa-miR-5011-5p, hsa-miR-548g-5p, hsa-miR-526b-5p, hsa-miR-548ag, hsa-miR-20a-5p, hsa-miR-574-5p, hsa-miR-7113-3p, hsa-miR-1229-3p, hsa-miR-218-5p, hsa-miR-192-5p, hsa-miR-1228-3p, hsa-miR-374c-5p, hsa-miR-6870-5p, hsa-miR-4713-5p, hsa-miR-548au-3p, hsa-miR-3929, hsa-miR-300, hsa-miR-5089-3p, hsa-miR-421, hsa-miR-195-5p, hsa-miR-4733-3p, hsa-miR-7-5p,
hsa-miR-770-5p, hsa-miR-519c-3p, hsa-miR-642a-5p, hsa-miR-4712-3p, hsa-miR-1324, hsa-miR-98-3p, hsa-miR-652-3p, hsa-miR-505-3p, hsa-miR-4691-5p, hsa-miR-653-5p, hsa-miR-4652-5p, hsa-miR-654-3p, hsa-miR-6803-5p, hsa-miR-374a-5p, hsa-miR-206, hsa-miR-4804-3p, hsa-miR-3121-5p, hsa-miR-6864-3p, hsa-miR-145-5p, hsa-miR-3923, hsa-miR-4289, hsa-miR-4524b-5p, hsa-miR-518a-5p, hsa-miR-6508-3p, hsa-miR-29a-3p,
hsa-miR-6879-5p, hsa-miR-4640-5p, hsa-miR-551b-5p, hsa-miR-324-5p, hsa-miR-4697-5p, hsa-miR-4501, hsa-miR-483-3p, hsa-miR-92a-3p, hsa-miR-23b-5p, hsa-miR-3622b-5p, hsa-miR-3126-5p, hsa-miR-4783-5p, hsa-miR-130b-3p, hsa-miR-548c-3p, hsa-miR-6832-3p, hsa-miR-215-5p, hsa-miR-4685-3p, hsa-miR-616-5p, hsa-miR-381-3p, hsa-miR-8485, hsa-miR-106a-3p, hsa-miR-148a-3p, hsa-miR-5692b, hsa-miR-27a-3p, hsa-miR-5581-3p,
hsa-miR-574-3p, hsa-miR-371a-5p, hsa-miR-19b-2-5p, hsa-miR-486-5p, hsa-miR-3161, hsa-miR-4488, hsa-let-7c-5p, hsa-miR-4437, hsa-miR-3909, hsa-miR-761, hsa-miR-1266-3p, hsa-miR-196a-3p, hsa-miR-200b-3p, hsa-miR-1305, hsa-miR-342-3p, hsa-miR-8062, hsa-miR-335-5p, hsa-miR-19a-3p, hsa-miR-532-3p, hsa-miR-670-3p, hsa-miR-187-5p, hsa-miR-3616-5p, hsa-miR-16-5p, hsa-miR-363-3p, hsa-miR-1250-3p,
hsa-miR-203a-3p, hsa-miR-1260b, hsa-miR-543, hsa-miR-627-5p, hsa-miR-106a-5p, hsa-miR-3141, hsa-miR-382-5p, hsa-miR-6875-5p, hsa-miR-183-5p, hsa-miR-372-5p, hsa-miR-125a-5p, hsa-miR-15a-5p, hsa-miR-374b-5p, hsa-miR-1275, hsa-miR-4674, hsa-miR-6846-5p, hsa-miR-130a-3p, hsa-miR-214-3p, hsa-miR-6802-3p, hsa-miR-4739, hsa-miR-103b, hsa-miR-4279, hsa-miR-124-3p, hsa-miR-7856-5p, hsa-miR-616-3p,
hsa-miR-128-3p, hsa-miR-5698, hsa-miR-2115-3p, hsa-miR-5590-3p, hsa-miR-144-5p, hsa-miR-3616-3p, hsa-miR-6891-3p, hsa-miR-6830-3p, hsa-miR-370-3p, hsa-miR-4666a-3p, hsa-miR-34c-5p, hsa-miR-888-5p, hsa-miR-153-5p, hsa-miR-6077, hsa-miR-495-5p, hsa-miR-1273h-3p, hsa-miR-488-3p, hsa-miR-624-3p, hsa-miR-21-5p, hsa-miR-4328, hsa-miR-144-3p, hsa-miR-7151-3p, hsa-miR-1202, hsa-miR-6834-3p, hsa-miR-302d-5p,
hsa-miR-6752-3p, hsa-miR-944, hsa-miR-323a-3p, hsa-miR-508-5p, hsa-miR-429, hsa-miR-573, hsa-miR-101-3p, hsa-miR-26b-5p, hsa-miR-4259, hsa-miR-5047, hsa-miR-3613-3p, hsa-miR-4719, hsa-miR-140-5p, hsa-miR-6780a-3p, hsa-miR-548t-5p, hsa-miR-4723-5p, hsa-miR-6873-3p, hsa-miR-4724-5p, hsa-miR-149-3p, hsa-miR-3145-5p, hsa-miR-4478, hsa-miR-4722-3p, hsa-miR-132-3p, hsa-miR-6872-3p, hsa-miR-223-3p,
hsa-miR-5586-3p, hsa-miR-570-5p, hsa-miR-145-3p, hsa-miR-589-3p, hsa-miR-32-5p, hsa-miR-631, hsa-miR-216b-5p, hsa-miR-139-5p, hsa-miR-4726-5p, hsa-miR-3659, hsa-miR-550a-3-5p, hsa-miR-1237-5p, hsa-miR-519b-3p, hsa-miR-4525, hsa-miR-23a-3p, hsa-miR-548v, hsa-miR-4723-3p, hsa-miR-646, hsa-miR-20b-5p, hsa-miR-6814-5p, hsa-miR-219a-1-3p, hsa-miR-491-5p, hsa-miR-1278, hsa-miR-25-3p, hsa-miR-5692c,
hsa-miR-1185-2-3p, hsa-miR-4632-5p, hsa-miR-1321, hsa-miR-1292-3p, hsa-miR-5692a, hsa-miR-3164, hsa-miR-101-5p, hsa-miR-125b-5p, hsa-miR-148a-5p, hsa-miR-200a-5p, hsa-miR-759, hsa-miR-4795-5p, hsa-miR-548aj-5p, hsa-miR-3065-3p, hsa-miR-449b-5p, hsa-miR-5702, hsa-miR-4295, hsa-miR-454-3p, hsa-miR-424-5p, hsa-miR-200b-5p, hsa-miR-6735-5p, hsa-miR-4665-5p, hsa-miR-6792-3p, hsa-miR-7161-3p, hsa-miR-6132,
hsa-miR-1267, hsa-miR-6758-3p, hsa-miR-302b-5p, hsa-miR-1468-3p, hsa-miR-933, hsa-miR-526b-3p, hsa-miR-655-3p, hsa-miR-340-5p, hsa-miR-527, hsa-miR-200a-3p, hsa-miR-7152-5p, hsa-miR-7156-3p, hsa-miR-200c-3p, hsa-miR-93-3p, hsa-miR-29b-1-5p, hsa-miR-3918, hsa-miR-195-3p, hsa-miR-487a-3p, hsa-miR-2114-5p, hsa-miR-5195-5p, hsa-miR-3178, hsa-miR-8079, hsa-miR-6885-3p, hsa-miR-4660, hsa-miR-4756-5p,
hsa-miR-550a-5p, hsa-miR-154-3p, hsa-miR-6836-5p, hsa-miR-4789-5p, hsa-miR-520h, hsa-miR-365a-3p, hsa-miR-138-5p, hsa-miR-3617-5p, hsa-miR-6715a-3p, hsa-miR-1185-1-3p, hsa-miR-34a-3p, hsa-miR-641, hsa-miR-361-3p, hsa-miR-6072, hsa-miR-3691-3p, hsa-miR-937-5p, hsa-miR-6731-3p, hsa-miR-16-2-3p, hsa-miR-8081, hsa-miR-6854-3p, hsa-miR-708-5p, hsa-miR-6883-5p, hsa-miR-17-5p, hsa-miR-134-5p, hsa-miR-6777-3p,
hsa-miR-590-5p, hsa-miR-6867-3p, hsa-miR-519d-3p, hsa-miR-7110-3p, hsa-miR-4762-5p, hsa-miR-4287, hsa-miR-211-5p, hsa-miR-3658, hsa-miR-6728-3p, hsa-miR-1301-3p, hsa-miR-548ai, hsa-miR-2116-3p, hsa-miR-548av-3p, hsa-miR-5701, hsa-miR-196b-5p, hsa-miR-4668-5p, hsa-miR-92b-3p, hsa-miR-154-5p

microRNA set: R-SMAD binding (GO:0070412)
